Gene set: neuropeptide binding (GO:0042923)
Species: Danio rerio
Database: FishEnrichr library GO Molecular Function 2018
Set type: genes annotated to a Gene Ontology molecular function

Genes (28):
- cmklr2 (chemerin chemokine-like receptor 2)
- LOC100005512 (leukotriene B4 receptor 1-like)
- LOC100334739 (leukotriene B4 receptor 1-like)
- LOC100535160
- LOC571123
- mchr1a (melanin-concentrating hormone receptor 1a)
- mchr1b (melanin-concentrating hormone receptor 1b)
- mchr2
- npy2r (neuropeptide Y receptor Y2)
- npy2rl (neuropeptide Y receptor Y2, like)
- npy4r (neuropeptide Y receptor Y4)
- npy7r (neuropeptide Y receptor Y7)
- npy8ar (neuropeptide Y receptor Y8a)
- npy8br (neuropeptide Y receptor Y8b)
- oprd1a (opioid receptor, delta 1a)
- oprd1b (opioid receptor, delta 1b)
- oprk1 (opioid receptor, kappa 1)
- oprl1 (opiate receptor-like 1)
- oprm1 (opioid receptor, mu 1)
- si:dkey-42l23
- si:zfos-169g10
- sstr1a (somatostatin receptor 1a)
- sstr1b (somatostatin receptor 1b)
- sstr2a (somatostatin receptor 2a)
- sstr2b (somatostatin receptor 2b)
- sstr3a (somatostatin receptor 3a)
- sstr5 (somatostatin receptor 5)
- zgc:194202 (zgc:194202)
